# lysosomal protein catabolic process (GO:1905146)

Organism: Mus musculus
Source: miEAA, GO Annotations indirect mature

microRNAs (14):
mmu-miR-129-5p mmu-miR-145a-5p mmu-miR-149-5p mmu-miR-15a-5p mmu-miR-181a-5p mmu-miR-200b-3p mmu-miR-200c-3p mmu-miR-335-3p mmu-miR-340-5p mmu-miR-34b-5p mmu-miR-369-3p mmu-miR-429-3p mmu-miR-448-5p mmu-miR-7b-5p
